ZNF37A (zinc finger protein 37A)
Homo sapiens, GTRD 20.06

Method: at least one ChIP-seq meta-cluster of the factor in the promoter, -1000 to +100 bp from the transcription start site

Bound genes (175):
AC005224.1 AC008608.2 AC012150.1 AC134043.2 ACKR2 ACVR1C ADAP2 ADCY6 ADCY6-DT ADGRE1 AL020996.1 AL162171.1 AL356859.1 AL627171.1 ALDOA ANKRD10 ANO8 ANXA11 AREG ARID1A BAD C11orf68 C1orf159 C1orf220 CACNB2
CBFA2T2 CCDC107 CERCAM CLEC2L CPT1A CRYBG1 CXXC4 CYP4F22 DAPK1 DLST DNAH10 DOK4 DRAP1 DUBR DUX4L18 EDARADD EDEM3 EIF2B4 ENSG00000205534 ENSG00000228252 ENSG00000230021 ENSG00000242759 ENSG00000248993 ENSG00000250519 ENSG00000250666
ENSG00000255136 ENSG00000256030 ENSG00000256637 ENSG00000257800 ENSG00000263963 ENSG00000264538 ENSG00000272931 ENSG00000272933 ENSG00000279394 ENSG00000280429 ENSG00000280571 EPHB1 ERGIC2 FABP5P3 FADS2 FAR2 FBXL14 FBXO44 FGFR3 FKBP4 FOXN3 FRMD3 GALT GBA1 GCHFR
GDPD5 GNAQ GNB4 GPR137 GRHPR GTPBP3 GUSBP2 H1-9P HCG15 HERC5 HERPUD1 HIGD1A HINT1 HLA-DMA IFI44L IGSF23 ITFG2-AS1 KANK1 KANSL3 KMT2C LINC00240 LINC00486 LINC01387 LIPT2 LITAF
LOC400622 LRP6 LRRC49 LRRC8D MBNL3 MCRIP2 METTL26 MSI2 MT-CO1 MT-TQ MT-TW MTCO3P12 MTFR1L MTND5P11 MUC1 MUC6 MYO1F NEK7 NKX3-1 PDE11A PDE3A PGK1 PITPNC1 PLEKHM1 PNRC1
POGK POLD3 POU2F2 PRICKLE2 PTPN21 PXK RBM17 RNA5SP18 RNA5SP482 RPS7 SAMD4A SAT2 SDAD1P1 SEC14L6 SEZ6L SF3B2 SGSM1 SHBG SIGMAR1 SLC23A1 SMARCD2 SNX17 ST8SIA4 TBC1D5 TEFM
THAP10 TMBIM4 TNKS2-DT TP53I11 TRIM8 TRMT9B TUBB2A USP2 UTRN VDAC1 VPS26A VWA7 WSCD2 Z99916.1 ZBTB7B ZFAND3 ZFAND3-DT ZFP64 ZNF143 ZNF143-AS1 ZNF219 ZNF226 ZNF584 ZNF620 ZNF793
